Organism: Rattus norvegicus
Source: miEAA, GO Annotations indirect mature

microRNAs (5):
rno-miR-433-3p, rno-miR-200a-3p, rno-miR-206-3p, rno-miR-29a-3p, rno-miR-146a-5p

microRNA set: regulation of transforming growth factor beta2 production (GO:0032909)
